# ligase activity

Organism: Nakaseomyces glabratus CBS 138
Source: Gene Ontology annotations
Aspect: molecular function
Evidence codes: IEA electronic annotation

Catalysis of the joining of two molecules, or two groups within a single molecule, using the energy from the hydrolysis of ATP, a similar triphosphate, or a pH gradient.

Genes annotated directly (3):
- CAGL0H05907g: enables, IEA
- CAGL0K06853g: enables, IEA
- CAGL0A04653g: enables, IEA

Further genes annotated to more specific terms (58):
- FOL3 (dihydrofolate synthase)
- CAGL0D01518g
- CAGL0I03410g
- CAGL0K00319g
- CAGL0H09372g
- CAGL0I05104g
- CAGL0G01606g
- ATP16 (F1F0 ATP synthase subunit delta)
- CAGL0L08954g
- CAGL0J03652g
- CAGL0I02420g
- MET7 (tetrahydrofolate synthase)
- CAGL0L12606g
- CAGL0I08723g
- CAGL0D06556g
- CAGL0H05775g
- CAGL0F08459g
- CAGL0I07579g
- CAGL0I01254g
- FRS2 (phenylalanine--tRNA ligase subunit alpha)
- FAA1 (long-chain fatty acid-CoA ligase FAA1)
- CAGL0M12991g
- CAGL0K11726g
- CAGL0K05313g
- CAGL0E04400g
- ATP8
- ALA1 (alanine--tRNA ligase)
- CAGL0M06721g
- CAGL0A02090g
- CAGL0A02189g
- CAGL0F01133g
- CAGL0C01947g
- ATP9
- CAGL0G09889g
- CAGL0H07887g
- CAGL0D03542g
- CAGL0L02717g
- TRL1 (tRNA ligase)
- CAGL0H08602g
- CAGL0K02937g
- CAGL0J10230g
- CAGL0G03311g
- CAGL0H06963g
- CAGL0L04532g
- KRS1 (lysine--tRNA ligase KRS1)
- LIG4
- CAGL0L05676g
- CAGL0M01606g
- CAGL0J07744g
- ATP6
- CAGL0L08030g
- CAGL0G01364g
- CAGL0G03091g
- CAGL0A02112g
- CAGL0H05049g
- CAGL0B02717g
- CAGL0A01760g
- CAGL0M08624g

Identifier: GO:0016874
Synonyms: synthetase activity
Parent terms: is a catalytic activity
Child terms with annotated genes: ligase activity, forming carbon-oxygen bonds (35); ligase activity, forming carbon-sulfur bonds (10); ligase activity, forming carbon-nitrogen bonds (8); ligase activity, forming phosphoric ester bonds (3); proton-transporting ATP synthase activity, rotational mechanism (4)
